activation of cysteine-type endopeptidase activity involved in apoptotic process by cytochrome c
Homo sapiens, Harmonizome dataset GO Biological Process Annotations

Any process that initiates the activity of the inactive enzyme cysteine-type endopeptidase in the context of an apoptotic process and is mediated by cytochrome c. (Gene Ontology, GO_0008635)

Link: http://amigo.geneontology.org/amigo/term/GO:0008635
Set type: biological process
Association: gene-biological process associations from curated gene annotations
Measurement: association by literature curation

Genes (8):
CYCS, CASP9, BAK1, CASP7, APAF1, CASP3, BAX, DIABLO
